Organism: Homo sapiens
Source: Harmonizome
Chemical-gene interactions curated from literature

F11 (S 2366)
DRD4 (1-(2,3-dihydrobenzo(b)(1,4)dioxin-6-yl)-4-((6-fluoropyridin-3-yl)methyl)piperazine)
APOE (Hypolipidemic Agents; A substance used to treat hyperlipidemia (an excess of lipids in the blood). (Chemical Entities of Biological Interest Ontology, CHEBI_35679))
PENK, POMC (2,5-dihydro-2,4,5-trimethylthiazoline)
ALK, CASP3, CASP7 (N-(2-(2-(4-(4-(2-hydroxypropyl)piperazin-1-yl)-2-methoxyphenylamino)pyrrolo(2,1-f)(1,2,4)triazin-7-yl)phenyl)-N-methylmethanesulfonamide)
CREB1 (testosterone-3-carboxymethyloxime-bovine serum albumin conjugate)
FGF7, IGF1, IGFBP3, VEGFA (1,2-dioleoyloxy-3-(trimethylammonium)propane)
CREB1, FOS, FOSB, PPP1R1B (N,N'-dicyclopentyl-2-methylsulfanyl-5-nitro-pyrimidine-4,6-diamine)
UGT1A10, UGT1A3, UGT1A7, UGT1A8 (hydratropic acid; A 2-arylpropionic acid carrying a phenyl group at position 2. It is a metabolite of alpha-methylstyrene (AMS), a volatile hydrocarbon. (Chemical Entities of Biological Interest Ontology, CHEBI_48526))
GDF15, SELL, TNF (aceclofenac)
EPHX2 (4-fluorochalcone oxide)
FOS, TACR1 (substance P-saporin)
CCND1, PCNA, THRB (GC 1 compound)
ALAS1, ITGB1, MMP9 (Protease Inhibitors)
GABRB3 (3,3-bis(trifluoromethyl)bicyclo(2.2.1)heptane-2,2-dicarbonitrile)
KCNN3, KCNN4 (6,7-dichloro-1H-indole-2,3-dione 3-oxime)
ALPL, G6PC1, GGT1, GPT, GSTP1 (Allyl Compounds)
SULT1A1, SULT1E1, UGT1A1, UGT2A1 (3-hydroxybenzo(a)pyrene; An ortho- and peri-fused polycyclic arene that has formula C20H12O. (Chemical Entities of Biological Interest Ontology, CHEBI_34337))
BCL2, ESR2, PTEN (4,4',4''-(4-propyl-((1)H)-pyrazole-1,3,5-triyl) tris-phenol)
ADRB1, ADRB2 (N-(4-(2-hydroxy-3-(2-methoxy-1-oxyethylaminobenzene)propoxy))benzaldehyde)
HSD17B2 (6-(4-hydroxy-3-(trifluoromethyl)phenyl)-1-naphthol)
AADAC, ABCB11 (Rifabutin)
CASP3 (2-(2,6-diisopropylphenyl)-5-hydroxy-1H-isoindole-1,3-dione)
CHRNB2, GSK3B, MAPK1, MAPK3, MAPT (5-iodo-3-(2-azetidinylmethoxy)pyridine)
TRPV3 (ethyl vanillin)
CDKN1A, EIF2A, MAP1LC3B, MTOR (OSU-HDAC42 compound)
ESR1 (1-(4-(octahydropyrido(1,2-a)pyrazin-2-yl)phenyl)-2-phenyl-1,2,3,4-tetrahydroisoquinolin-6-ol)
CD86, ESR1, ESR2, HIF1A, MPO (Propyl Gallate)
OMP, TH (corexit 9500)
PPARA, PPARG (5-((2,4-dioxo-5-thiazolidinyl)methyl)-2-methoxy-N-((4-(trifluoromethyl)phenyl)methyl)benzamide)

Collection: CTD Gene-Chemical Interactions
